Organism: Xenopus tropicalis
Source: Alliance of Genome Resources disease annotations
Evidence codes: IEA electronic annotation

Associated genes (1):
- dhodh (dihydroorotate dehydrogenase (quinone)): implicated via orthology, IEA based on DHODH (Hsa)

Disease: postaxial acrofacial dysostosis
A syndrome characterized by severe micrognathia, cleft lip and/or palate, hypoplasia or aplasia of the postaxial elements of the limbs, coloboma of the eyelids, cup-shaped ears, and supernumerary nipples that has material basis in homozygous or compound heterozygous mutation in DHODH on 16q22.2.
Identifier: DOID:0111259
Synonyms: acrofacial dysostosis, Genee-Wiedmann type; DHODH-RELATED CONDITION; Genee-Wiedemann acrofacial dysostosis; Genee-Wiedemann syndrome; mandibulfacial dysostosis with postaxial limb anomalies; Miller syndrome
Parent terms: is a autosomal recessive disease; is a syndrome; is a Micrognathism; is a Congenital Limb Deformities; is a Multiple Abnormalities; is a Mandibulofacial Dysostosis
